# tubulin binding

Organism: Arabidopsis thaliana
Source: Gene Ontology annotations
Aspect: molecular function
Evidence codes: IBA biological aspect of ancestor; IDA direct assay; IEA electronic annotation; ISS sequence or structural similarity

Binding to monomeric or multimeric forms of tubulin, including microtubules.

Genes annotated directly (4):
- CKL6 (casein kinase I-like 6): enables, IDA PMID:18945931
- KIS (tubulin folding cofactor A (KIESEL)): enables, IBA
- SPC98 (spindle pole body component 98): enables, ISS PMID:12006626
- TTN1 (ARM repeat superfamily protein): enables, ISS PMID:11959844

Genes annotated directly: enables, IEA (4):
AT1G30070 CLASP MOR1 POR

Further genes annotated to more specific terms (218):
MAP70-4, EB1C, MAP70-1, MAP65-7, AT1G08760, AT1G73860, AT4G38950, AT4G18570, AT3G12020, IQD16, AT1G50890, AT1G72250, AT5G15510, WDL1, DL1, TPX2, AT3G60660, DL1C, KINESIN-12B, AT1G61000, MAP65-5, IQD1, AT3G01015, PCAP1, ZCF125,
AT1G07120, AUG4, HDA14, ATK1, PLP3b, AT3G23090, AT1G19835, AT5G08390, AT5G14790, PLE, IQD22, PLP3a, ATK2, DRP4C, ARC5, AT3G55860, IQD24, AT2G20616, AT4G39050, IQD10, IQD28, AT4G14330, iqd33, Iqd4, QWRF4,
ERH3, QWRF7, AT1G11160, AT3G45850, AT5G44270, IQD11, EB1B, AFH14, CSI1, AT4G24170, AT1G18410, AT3G63480, iqd21, IQD31, IQD29, AT3G10310, AT5G07170, MAP65-1, AT3G03970, AT1G54460, iqd9, ZWI, IQD6, iqd32, AT1G44120,
AT2G47500, AT4G13370, MAP65-8, AT1G45688, MAP70-2, FRA1, DWA3, POK1, KP1, DRP3A, WVD2, AUG6, AT2G37420, AT1G48280, EDE1, AT1G76705, ARK2, iqd8, AT3G01450, TTL3, LNG2, IQD7, TES, QWRF2, iqd2,
IQD3, AT1G77460, EMB2804, AT3G43610, AT4G03260, IQD18, AUG7, POK2, IQD14, MRH2, AT1G63640, AT2G37070, IQD25, EB1a, QWRF9, RIP2, AT1G20570, AT1G59850, AT1G09170, AT3G44050, AT5G02370, IQD30, TCTP, IQD27, DL1D,
AT3G51150, AT5G23910, AT5G17410, SCO3, MAP65-9, KINESIN-13A, KAC1, AT2G21300, AT3G49650, AT1G54385, AT3G19610, AT2G22610, ADL6, AT5G42490, DRP5A, DL1E, AT2G35880, AT5G66310, ATMAP65-6, ATK4, AT1G27210, IQD20, MAP65-4, IQD26, IQD5,
AT3G20150, QWRF3, AT2G36200, AT1G21730, IQD13, HIK, AT3G53320, AT2G24970, AT2G38890, LNG1, AT1G55550, AT2G07170, AT1G23790, AT4G32330, ATK5, AT3G18530, MPB2C, DRP3B, AT5G60150, QWRF8, AT5G60930, AT4G15830, AT3G09980, IQD23, iqd15,
iqd17, IQD12, AT5G37478, TOR1, AT1G70340, DL1B, AT3G54630, AT5G23430, AT3G10180, EDA34, KICP-02, MAP70-3, AT2G31920, ARK3, AT5G27550, AT5G62580, emb1427, AT5G18700, AT3G16060, MAP18, AT5G27950, AT5G06670, IQD19, AT1G20060, ATN,
NodGS, PAKRP1, AT1G61780, AT5G10650, AT2G28620, MAP65-2, KAC2, QWRF6, DL3, AUG5, AT5G41310, AT2G21380, AT2G25480, GCP4, MAP70-5, ATK3, AT1G33940, AT1G18550

Identifier: GO:0015631
Parent terms: is a cytoskeletal protein binding
Child terms with annotated genes: microtubule binding (216); alpha-tubulin binding (2); gamma-tubulin binding (9); beta-tubulin binding (5)
